Organism: Homo sapiens
Source: miEAA, miRPathDB GO Biological process mature

microRNAs (3):
hsa-miR-200b-3p, hsa-miR-429, hsa-miR-376c-3p

microRNA set: branching morphogenesis of a nerve
